Alzheimer's disease (part 2 of 2)
Xenopus tropicalis, Alliance of Genome Resources disease annotations

A tauopathy that is characterized by memory lapses, confusion, emotional instability and progressive loss of mental ability and results in progressive memory loss, impaired thinking, disorientation, and changes in personality and mood starting and leads in advanced cases to a profound decline in cognitive and physical functioning and is marked histologically by the degeneration of brain neurons especially in the cerebral cortex and by the presence of neurofibrillary tangles and plaques containing beta-amyloid.

Identifier: DOID:10652
Synonyms: acute confusional senile dementia; AD; Alzheimer dementia (AD); Alzheimer disease; Alzheimer Sclerosis; Alzheimers dementia
Parent terms: is a dementia; is a tauopathy
Child terms with annotated genes: Alzheimer's disease 1 (9); Alzheimer's disease 2 (1); Alzheimer's disease 4 (2); Alzheimer's disease 3 (4); Alzheimer's disease 17 (1); Alzheimer's disease 18 (2)
Evidence codes: IEA electronic annotation

Associated genes, continued:
- LOC100491668: marker via orthology, IEA based on EIF2S1 (Hsa) | implicated via orthology, IEA based on EIF2S1 (Hsa)
- LOC100491968: implicated via orthology, IEA based on C3 (Hsa)
- LOC100492134: implicated via orthology, IEA based on C3 (Hsa)
- LOC100492966: implicated via orthology, IEA based on C3 (Hsa)
- LOC100493461: implicated via orthology, IEA based on Bace (Dme)
- LOC100494223: implicated via orthology, IEA based on S100B (Hsa) | marker via orthology, IEA based on S100b (Rno)
- LOC100494295: implicated via orthology, IEA based on BCHE (Hsa) | marker via orthology, IEA based on BCHE (Hsa)
- LOC100494743: implicated via orthology, IEA based on ICAM1 (Hsa)
- LOC100494903: implicated via orthology, IEA based on ICAM1 (Hsa)
- LOC100495196: marker via orthology, IEA based on NDUFA2 (Hsa)
- LOC100495198: implicated via orthology, IEA based on MAOA (Hsa), MAOB (Hsa)
- LOC100496615: marker via orthology, IEA based on ANG (Hsa)
- LOC100497157: implicated via orthology, IEA based on TUB3 (Sce)
- LOC100497748: marker via orthology, IEA based on THBD (Hsa)
- LOC100497762: implicated via orthology, IEA based on C3 (Hsa)
- LOC100497914: implicated via orthology, IEA based on C3 (Hsa)
- LOC100498318 (cystatin-like): marker via orthology, IEA based on CST3 (Hsa)
- LOC100498331: implicated via orthology, IEA based on GSTO2 (Hsa)
- LOC101730710 (glutathione S-transferase P 1): implicated via orthology, IEA based on GSTP1 (Hsa)
- LOC101732307: implicated via orthology, IEA based on Bace (Dme)
- LOC101733630: implicated via orthology, IEA based on CTSD (Hsa)
- LOC101734099: implicated via orthology, IEA based on C3 (Hsa)
- LOC101735147: implicated via orthology, IEA based on CTSD (Hsa)
- LOC105946059: marker via orthology, IEA based on EPHX1 (Hsa)
- LOC105946938: marker via orthology, IEA based on IL1B (Hsa); IEA based on Il1b (Rno) | implicated via orthology, IEA based on IL1B (Hsa), Il1b (Rno)
- LOC108646250: implicated via orthology, IEA based on C3 (Hsa)
- LOC116406716 (transporter 2, ATP binding cassette subfamily B member): implicated via orthology, IEA based on TAP2 (Hsa)
- LOC116410386: implicated via orthology, IEA based on CTSD (Hsa)
- LOC613063: implicated via orthology, IEA based on CTSD (Hsa)
- lpl: implicated via orthology, IEA based on LPL (Hsa)
- lrp1: marker via orthology, IEA based on Lrp1 (Rno) | implicated via orthology, IEA based on LRP1 (Hsa), Lrp1 (Mmu)
- lrp8: implicated via orthology, IEA based on LRP8 (Hsa)
- lrpap1: implicated via orthology, IEA based on LRPAP1 (Hsa)
- maoa: implicated via orthology, IEA based on MAOA (Hsa)
- maob: implicated via orthology, IEA based on MAOB (Hsa)
- map2 (microtubule associated protein 2): implicated via orthology, IEA based on Map2 (Rno)
- mapk1: marker via orthology, IEA based on MAPK1 (Hsa)
- mapk10: marker via orthology, IEA based on MAPK10 (Hsa)
- mapk14: marker via orthology, IEA based on Mapk14 (Rno)
- mapk8: marker via orthology, IEA based on MAPK8 (Hsa)
- mapt (microtubule associated protein tau): implicated via orthology, IEA based on MAPT (Hsa), Mapt (Mmu), Mapt (Rno); IEA based on MAPT (Hsa) | marker via orthology, IEA based on MAPT (Hsa)
- mbl2: implicated via orthology, IEA based on MBL2 (Hsa) | marker via orthology, IEA based on MBL2 (Hsa)
- mcm2: implicated via orthology, IEA based on MCM2 (Hsa)
- mdm4: marker via orthology, IEA based on MDM4 (Hsa)
- mfn1: marker via orthology, IEA based on MFN1 (Hsa)
- mfn2: marker via orthology, IEA based on MFN2 (Hsa), Mfn2 (Rno)
- MGC108380: implicated via orthology, IEA based on Bace (Dme)
- mhc1-uaa: implicated via orthology, IEA based on HFE (Hsa)
- mhc1-uba1.2: implicated via orthology, IEA based on HFE (Hsa)
- mhc1-uba12: implicated via orthology, IEA based on HFE (Hsa)
- mhc1-uba13: implicated via orthology, IEA based on HFE (Hsa)
- mhc1-uba13.2 (major histocompatibility complex, class 1, UB alpha chain, subfamily 13, member 2): implicated via orthology, IEA based on HFE (Hsa)
- mhc1-uba13.3: implicated via orthology, IEA based on HFE (Hsa)
- mhc1-uba13.4 (major histocompatibility complex, class 1, UB alpha chain, subfamily 13, member 4): implicated via orthology, IEA based on HFE (Hsa)
- mhc1-uba14: implicated via orthology, IEA based on HFE (Hsa)
- mhc1-uba15: implicated via orthology, IEA based on HFE (Hsa)
- mhc1-uba16: implicated via orthology, IEA based on HFE (Hsa)
- mhc1-uba16.2: implicated via orthology, IEA based on HFE (Hsa)
- mhc1-uba16.3: implicated via orthology, IEA based on HFE (Hsa)
- mhc1-uba2.2: implicated via orthology, IEA based on HFE (Hsa)
- mhc1-uba4: implicated via orthology, IEA based on HFE (Hsa)
- mhc1-uba5: implicated via orthology, IEA based on HFE (Hsa)
- mhc1-uba6: implicated via orthology, IEA based on HFE (Hsa)
- mhc1-uba7.2: implicated via orthology, IEA based on HFE (Hsa)
- mhc1-uba7.3: implicated via orthology, IEA based on HFE (Hsa)
- mhc1-uba7.4: implicated via orthology, IEA based on HFE (Hsa)
- mhc1-uba7.5: implicated via orthology, IEA based on HFE (Hsa)
- mhc1-uba7.6 (major histocompatibility complex, class 1, UB alpha chain, subfamily 7, member 6): implicated via orthology, IEA based on HFE (Hsa)
- mhc1-uca: implicated via orthology, IEA based on HFE (Hsa)
- mhc1-uda: implicated via orthology, IEA based on HFE (Hsa)
- mhc2-dab (major histocompatibility complex, class II, DA beta): implicated via orthology, IEA based on HLA-DRB1 (Hsa)
- mme: implicated via orthology, IEA based on MME (Hsa), Mme (Mmu); IEA based on MME (Hsa) | marker via orthology, IEA based on Mme (Rno)
- mmp2: marker via orthology, IEA based on MMP2 (Hsa)
- mmp9.2: marker via orthology, IEA based on MMP9 (Hsa)
- mr1l: implicated via orthology, IEA based on HFE (Hsa)
- mre11: marker via orthology, IEA based on MRE11 (Hsa)
- mrtfa: marker via orthology, IEA based on Mrtfa (Rno)
- mt3: implicated via orthology, IEA based on MT3 (Hsa)
- nae1 (NEDD8 activating enzyme E1 subunit 1): marker via orthology, IEA based on NAE1 (Hsa)
- napb: marker via orthology, IEA based on NAPB (Hsa)
- nbn (nibrin): marker via orthology, IEA based on NBN (Hsa)
- ncam1: marker via orthology, IEA based on Ncam1 (Rno)
- ncf2: implicated via orthology, IEA based on NCF2 (Hsa)
- ncstn: implicated via orthology, IEA based on NCSTN (Hsa), Nct (Dme); IEA based on NCSTN (Hsa)
- ndufa2: marker via orthology, IEA based on NDUFA2 (Hsa)
- ndufa5: marker via orthology, IEA based on NDUFA5 (Hsa)
- ndufa6: marker via orthology, IEA based on NDUFA6 (Hsa)
- ndufb3: marker via orthology, IEA based on NDUFB3 (Hsa)
- ndufs3: marker via orthology, IEA based on NDUFS3 (Hsa)
- nectin2: implicated via orthology, IEA based on NECTIN2 (Hsa)
- nefl: marker via orthology, IEA based on NEFL (Hsa)
- nefm: implicated via orthology, IEA based on NEFM (Hsa)
- nfe2l2: implicated via orthology, IEA based on NFE2L2 (Hsa) | marker via orthology, IEA based on Nfe2l2 (Rno)
- ngb (neuroglobin): marker via orthology, IEA based on Ngb (Rno)
- ngf: marker via orthology, IEA based on Ngf (Rno)
- ngfr: marker via orthology, IEA based on NGFR (Hsa), Ngfr (Rno) | implicated via orthology, IEA based on NGFR (Hsa)
- nos1: marker via orthology, IEA based on NOS1 (Hsa) | implicated via orthology, IEA based on NOS1 (Hsa)
- nos2: marker via orthology, IEA based on NOS2 (Hsa) | implicated via orthology, IEA based on Nos2 (Rno)
- nos3: marker via orthology, IEA based on NOS3 (Hsa) | implicated via orthology, IEA based on NOS3 (Hsa)
- notch1: implicated via orthology, IEA based on lin-12 (Cel)
- notch2: implicated via orthology, IEA based on lin-12 (Cel)
- notch3 (notch 3): implicated via orthology, IEA based on lin-12 (Cel)
- notch4: implicated via orthology, IEA based on lin-12 (Cel)
- npy: marker via orthology, IEA based on NPY (Hsa), Npy (Rno)
- nrg1: implicated via orthology, IEA based on Nrg1 (Rno) | marker via orthology, IEA based on NRG1 (Hsa)
- nrp1 (neuropilin 1): marker via orthology, IEA based on NRP1 (Hsa)
- ntf3: implicated via orthology, IEA based on NTF3 (Hsa)
- ntrk1: marker via orthology, IEA based on NTRK1 (Hsa) | implicated via orthology, IEA based on NTRK1 (Hsa)
- ntrk2: implicated via orthology, IEA based on NTRK2 (Hsa) | marker via orthology, IEA based on Ntrk2 (Rno)
- nudt1: marker via orthology, IEA based on NUDT1 (Hsa)
- opa1: marker via orthology, IEA based on OPA1 (Hsa)
- pak1: marker via orthology, IEA based on PAK1 (Hsa)
- parp1: implicated via orthology, IEA based on PARP1 (Hsa)
- pawr: marker via orthology, IEA based on PAWR (Hsa)
- pck1: implicated via orthology, IEA based on PCK1 (Hsa)
- pcmt1: marker via orthology, IEA based on PCMT1 (Hsa)
- pdgfb: marker via orthology, IEA based on PDGFB (Hsa)
- pebp1 (phosphatidylethanolamine binding protein 1, gene 1): marker via orthology, IEA based on PEBP1 (Hsa)
- pebp1.2: marker via orthology, IEA based on PEBP1 (Hsa)
- pga4 (pepsinogen 4, group I (pepsinogen A)): implicated via orthology, IEA based on Bace (Dme)
- phactr2: marker via orthology, IEA based on PHACTR2 (Hsa)
- picalm: implicated via orthology, IEA based on lap (Dme)
- pik3r1: implicated via orthology, IEA based on PIK3R1 (Hsa)
- pin1: implicated via orthology, IEA based on Pin1 (Mmu)
- pitrm1: implicated via orthology, IEA based on CYM1 (Sce)
- pkr2: implicated via orthology, IEA based on EIF2AK2 (Hsa)
- pkr3: implicated via orthology, IEA based on EIF2AK2 (Hsa)
- plcb1: marker via orthology, IEA based on PLCB1 (Hsa) | implicated via orthology, IEA based on Plcb1 (Mmu)
- plcd1: marker via orthology, IEA based on PLCD1 (Hsa)
- plcg1: marker via orthology, IEA based on PLCG1 (Hsa)
- plg: marker via orthology, IEA based on LPA (Hsa)
- pnmt: implicated via orthology, IEA based on PNMT (Hsa)
- pon2: implicated via orthology, IEA based on PON1 (Hsa), PON2 (Hsa), PON3 (Hsa)
- ppara: implicated via orthology, IEA based on PPARA (Hsa)
- pparg: implicated via orthology, IEA based on PPARG (Hsa)
- ppargc1a: implicated via orthology, IEA based on Ppargc1a (Rno) | marker via orthology, IEA based on PPARGC1A (Hsa)
- ppp1r9b (protein phosphatase 1 regulatory subunit 9B): marker via orthology, IEA based on PPP1R9B (Hsa)
- ppp2r2b: implicated via orthology, IEA based on PPP2R2B (Hsa)
- ppp3r1: implicated via orthology, IEA based on PPP3R1 (Hsa)
- prkcb: marker via orthology, IEA based on PRKCB (Hsa)
- psen1 (presenilin 1): implicated via orthology, IEA based on PSEN1 (Hsa), Psen1 (Mmu), Psn (Dme), psen1 (Dre), sel-12 (Ce
- psen2: implicated via orthology, IEA based on PSEN2 (Hsa), Psn (Dme), sel-12 (Cel); IEA based on PSEN2 (Hsa)
- psmc5: implicated via orthology, IEA based on RPT6 (Sce)
- ptgs1: marker via orthology, IEA based on PTGS1 (Hsa) | implicated via orthology, IEA based on Ptgs1 (Rno)
- ptgs2 (prostaglandin-endoperoxide synthase 2): implicated via orthology, IEA based on Ptgs2 (Rno) | marker via orthology, IEA based on PTGS2 (Hsa)
- ptpn5: marker via orthology, IEA based on PTPN5 (Hsa)
- rcan1: implicated via orthology, IEA based on RCAN1 (Hsa)
- rcor1: implicated via orthology, IEA based on spr-1 (Cel)
- rcor2: implicated via orthology, IEA based on spr-1 (Cel)
- rcor3 (REST corepressor 3): implicated via orthology, IEA based on spr-1 (Cel)
- reln: marker via orthology, IEA based on RELN (Hsa)
- sell: marker via orthology, IEA based on SELP (Hsa)
- selp: marker via orthology, IEA based on SELP (Hsa)
- serpine2 (serpin peptidase inhibitor, clade E (nexin, plasminogen activator inhibitor type 1), member 2): implicated via orthology, IEA based on SERPINE2 (Hsa)
- serpinf1: marker via orthology, IEA based on SERPINF1 (Hsa) | implicated via orthology, IEA based on Serpinf1 (Rno)
- sirt1: implicated via orthology, IEA based on SIR2 (Sce)
- sirt3: marker via orthology, IEA based on SIRT3 (Hsa)
- slc1a2: marker via orthology, IEA based on Slc1a2 (Rno)
- slc25a4: marker via orthology, IEA based on SLC25A4 (Hsa)
- slc2a1: marker via orthology, IEA based on SLC2A1 (Hsa)
- slc2a3: marker via orthology, IEA based on SLC2A3 (Hsa)
- slc8a1: marker via orthology, IEA based on SLC8A1 (Hsa)
- slc8a2: marker via orthology, IEA based on SLC8A2 (Hsa)
- slc8a3: marker via orthology, IEA based on SLC8A3 (Hsa)
- snap91 (synaptosome associated protein 91kDa): implicated via orthology, IEA based on lap (Dme) | marker via orthology, IEA based on SNAP91 (Hsa)
- snca: marker via orthology, IEA based on SNCA (Hsa)
- sncb: marker via orthology, IEA based on SNCB (Hsa)
- sncg: marker via orthology, IEA based on SNCG (Hsa)
- snrnp70: marker via orthology, IEA based on SNRNP70 (Hsa)
- snrpa: marker via orthology, IEA based on SNRPA (Hsa)
- sod1: marker via orthology, IEA based on SOD1 (Hsa), Sod1 (Rno)
- sod2: implicated via orthology, IEA based on SOD2 (Hsa), SOD2 (Sce)
- sorl1: implicated via orthology, IEA based on SORL1 (Hsa)
- sox13 (SRY-box 13): implicated via orthology, IEA based on Sox102F (Dme)
- sox5 (SRY-box 5): implicated via orthology, IEA based on Sox102F (Dme)
- sox6: implicated via orthology, IEA based on Sox102F (Dme)
- spint1: marker via orthology, IEA based on SPINT1 (Hsa)
- stat3: implicated via orthology, IEA based on STAT3 (Hsa)
- stat3.2: implicated via orthology, IEA based on STAT3 (Hsa)
- stox1: marker via orthology, IEA based on STOX1 (Hsa)
- syp: marker via orthology, IEA based on SYP (Hsa), Syp (Rno)
- tap2: implicated via orthology, IEA based on TAP2 (Hsa)
- tardbp: marker via orthology, IEA based on TARDBP (Hsa)
- tbp: marker via orthology, IEA based on TBP (Hsa)
- tfam: implicated via orthology, IEA based on TFAM (Hsa)
- thbd: marker via orthology, IEA based on THBD (Hsa)
- timp2 (TIMP metallopeptidase inhibitor 2): marker via orthology, IEA based on TIMP2 (Hsa)
- tm2d1: implicated via orthology, IEA based on bisc (Dme)
- tm2d2: implicated via orthology, IEA based on amrt (Dme)
- tm2d3: implicated via orthology, IEA based on amx (Dme)
- tmed10: marker via orthology, IEA based on TMED10 (Hsa)
- tmed10l: marker via orthology, IEA based on TMED10 (Hsa)
- tnf: implicated via orthology, IEA based on TNF (Hsa) | marker via orthology, IEA based on TNF (Hsa)
- tnfrsf1a: marker via orthology, IEA based on TNFRSF1A (Hsa)
- tomm40: implicated via orthology, IEA based on Tom40 (Dme)
- tomm40l: implicated via orthology, IEA based on Tom40 (Dme)
- tsc2: marker via orthology, IEA based on TSC2 (Hsa)
- ttr (transthyretin): implicated via orthology, IEA based on TTR (Hsa)
- tuba1al: implicated via orthology, IEA based on TUB3 (Sce)
- tuba1b (tubulin alpha 1b): implicated via orthology, IEA based on TUB3 (Sce)
- tuba1c: implicated via orthology, IEA based on TUB3 (Sce)
- tuba1cl: implicated via orthology, IEA based on TUB3 (Sce)
- tuba1cl.3: implicated via orthology, IEA based on TUB3 (Sce)
- tuba1l: implicated via orthology, IEA based on TUB3 (Sce)
- tuba4a: implicated via orthology, IEA based on TUB3 (Sce)
- tuba5: implicated via orthology, IEA based on TUB3 (Sce)
- tubal3: implicated via orthology, IEA based on TUB3 (Sce)
- uchl1: implicated via orthology, IEA based on UCHL1 (Hsa)
- ucp1: marker via orthology, IEA based on UCP1 (Hsa)
- uqcrc1 (ubiquinol-cytochrome c reductase core protein 1): marker via orthology, IEA based on UQCRC1 (Hsa)
- vegfa: implicated via orthology, IEA based on VEGFA (Hsa)
- vegfb: implicated via orthology, IEA based on VEGFA (Hsa)
- vim (vimentin): marker via orthology, IEA based on VIM (Hsa)
- vldlr (very low density lipoprotein receptor): implicated via orthology, IEA based on VLDLR (Hsa)
- wt1: implicated via orthology, IEA based on WT1 (Hsa)
- XB5802829: marker via orthology, IEA based on ANG (Hsa)
- XB5857568: implicated via orthology, IEA based on APOA1 (Hsa)
- XB990108 (cystatin-like): marker via orthology, IEA based on CST3 (Hsa)
- xrn1: implicated via orthology, IEA based on XRN1 (Hsa)

Further genes annotated to more specific terms (6):
trem2 LOC100491788 mpo kif5c klc4 epx
